Factor: ATF7IP (activating transcription factor 7 interacting protein)
Organism: Homo sapiens
Source: GTRD 20.06 (part 1 of 2)
Method: at least one ChIP-seq meta-cluster of the factor in the promoter, -1000 to +100 bp from the transcription start site

Bound genes (5828):
5S_rRNA, AACS, AADACL3, AAR2, AARD, AARS2, AASDH, AASDHPPT, AATF, ABCA10, ABCA11P, ABCA17P, ABCA3, ABCA5, ABCA6, ABCA7, ABCA9, ABCB1, ABCC1, ABCD3, ABCF1, ABHD1, ABHD13, ABHD14A, ABHD16A,
ABHD17B, ABHD2, ABL1, ABR, ABRAXAS2, ABT1, AC000058.1, AC002310.4, AC002384.1, AC002398.1, AC002470.1, AC003043.1, AC003991.1, AC004080.2, AC004691.1, AC004771.3, AC004803.1, AC004832.4, AC004875.1, AC004895.1, AC004908.2, AC005013.1, AC005082.1, AC005096.1, AC005244.2,
AC005342.1, AC005355.1, AC005523.1, AC005537.1, AC005540.1, AC005616.1, AC005618.1, AC005786.2, AC005823.1, AC005837.4, AC005972.1, AC005972.3, AC006116.9, AC006450.1, AC006483.2, AC006974.1, AC007285.2, AC007349.1, AC008083.4, AC008438.2, AC008443.4, AC008543.5, AC008572.1, AC008676.1, AC008750.5,
AC008875.1, AC009063.3, AC009093.4, AC009107.1, AC009163.4, AC009271.1, AC009309.1, AC009336.2, AC009365.4, AC009812.1, AC010198.1, AC010271.2, AC010319.3, AC010336.6, AC010761.5, AC010894.3, AC010997.2, AC011445.2, AC011466.1, AC011498.1, AC011595.2, AC011773.2, AC012038.1, AC012213.2, AC012313.9,
AC012485.1, AC012506.2, AC012531.1, AC012640.3, AC012676.3, AC015712.1, AC015712.7, AC015813.1, AC016738.1, AC016831.1, AC018541.1, AC018607.1, AC018761.2, AC019254.2, AC020551.1, AC020915.1, AC021678.2, AC021785.1, AC022001.3, AC022364.1, AC022509.4, AC022893.3, AC023403.1, AC023595.1, AC024132.2,
AC025257.1, AC025754.1, AC025887.1, AC026191.1, AC026316.2, AC026401.2, AC026471.3, AC026803.2, AC027088.1, AC027117.1, AC027307.1, AC040904.1, AC040914.1, AC051619.8, AC067930.1, AC068014.1, AC068397.1, AC068987.1, AC069148.1, AC073050.1, AC073115.1, AC073316.1, AC073525.1, AC073539.3, AC073912.1,
AC073957.1, AC074032.1, AC074050.2, AC078852.2, AC079447.1, AC079760.1, AC083843.2, AC083880.1, AC084116.1, AC084125.1, AC084125.3, AC084262.1, AC084346.1, AC087235.2, AC087388.1, AC087393.2, AC087439.1, AC090241.3, AC090970.2, AC090983.1, AC091043.1, AC091173.1, AC091563.1, AC091965.1, AC092168.2,
AC092807.3, AC092944.1, AC093278.2, AC093503.1, AC093512.1, AC096536.2, AC097501.1, AC099066.1, AC100768.1, AC100778.3, AC100781.1, AC100801.1, AC103724.3, AC103764.1, AC104012.1, AC104184.1, AC104532.2, AC104982.2, AC105046.1, AC105398.1, AC106028.5, AC107294.3, AC107373.2, AC107396.1, AC108002.1,
AC108136.1, AC108488.2, AC108747.1, AC109464.1, AC110285.2, AC117383.1, AC123595.2, AC127002.2, AC127496.2, AC129492.2, AC131235.3, AC131254.2, AC134349.1, AC137579.1, AC138811.1, AC144836.1, AC147651.3, AC211433.2, AC231533.1, AC244517.11, AC245014.3, AC245052.1, AC245519.2, AC245884.8, ACACB,
ACAD8, ACADM, ACAP1, ACBD3, ACBD4, ACIN1, ACKR4, ACOT13, ACOT2, ACOX1, ACP1, ACP2, ACP5, ACP6, ACSBG1, ACSL3, ACSL4, ACSS1, ACSS2, ACTE1P, ACTL6A, ACTN1, ACTR3B, ACTR3C, ACTR6,
ACYP2, ADAM15, ADAM22, ADAM9, ADAMTS3, ADAMTS4, ADAMTS9, ADAMTSL4, ADAMTSL5, ADAP1, ADAP2, ADAR, ADAT1, ADAT3, ADCK1, ADCK5, ADCY1, ADCY4, ADD3, ADD3-AS1, ADGB-DT, ADGRA3, ADGRB1, ADGRB2, ADGRF1,
ADGRL1-AS1, ADIG, ADIPOR2, ADISSP, ADK, ADORA1, ADPRM, ADSL, ADTRP, AEBP2, AF107885.2, AF111167.1, AF124730.1, AFAP1, AFTPH, AGA, AGAP1-IT1, AGAP3, AGBL2, AGBL5, AGBL5-AS1, AGFG1, AGGF1, AGMO, AGPAT5,
AHCTF1, AHCY, AHCYL2, AHNAK, AHSA2P, AIDA, AIRIM, AK2, AKAP11, AKAP2, AKAP3, AKAP8L, AKAP9, AKIP1, AKR1B1, AKR1D1, AKT1S1, AKT3, AL008635.1, AL008723.2, AL022157.1, AL031275.1, AL031432.3, AL031985.3, AL034376.2,
AL034428.1, AL035541.1, AL049777.1, AL050403.2, AL078587.1, AL096803.4, AL109614.1, AL109945.1, AL110115.2, AL110504.1, AL118558.3, AL121672.3, AL121761.1, AL121890.5, AL121892.1, AL121928.1, AL132655.2, AL132857.1, AL133232.1, AL133268.3, AL133406.3, AL133410.2, AL133551.1, AL136090.1, AL136131.2,
AL136309.4, AL136376.1, AL137027.1, AL137071.1, AL137220.1, AL137224.1, AL138689.1, AL138762.1, AL138831.1, AL138885.2, AL138921.2, AL139021.1, AL139099.4, AL139124.1, AL139412.1, AL139807.1, AL157414.2, AL157813.1, AL158152.2, AL158835.2, AL160408.2, AL161756.1, AL162424.1, AL162591.2, AL162595.2,
AL162724.1, AL353699.1, AL353708.1, AL353708.3, AL353803.4, AL354707.1, AL354919.2, AL356481.3, AL356488.2, AL357033.3, AL357314.1, AL357500.1, AL358933.1, AL359502.1, AL359636.1, AL360012.1, AL365205.3, AL390760.1, AL390774.2, AL445190.1, AL451140.1, AL512604.3, AL513122.2, AL583805.2, AL592295.4,
AL592494.2, AL627171.1, AL672277.1, AL713965.1, AL807740.1, ALAD, ALCAM, ALDH1A2, ALDH3A1, ALDOA, ALG10, ALG10B, ALG8, ALKBH2, ALKBH3, ALKBH3-AS1, ALKBH8, ALPK1, ALPK2-AS1, ALYREF, AMACR, AMBP, AMBRA1, AMDHD1, AMN1,
AMN1-AS1, AMPD3, AMZ1, ANAPC1, ANAPC13, ANAPC2, ANAPC5, ANAPC7, ANG, ANGPTL1, ANGPTL6, ANK1, ANK3, ANKDD1A, ANKFY1, ANKRD13C, ANKRD13C-DT, ANKRD17, ANKRD23, ANKRD27, ANKRD33BP1, ANKRD44, ANKRD46, ANKRD54, ANKRD55-AS1,
ANKS1B, ANKUB1, ANKZF1, ANLN, ANO1, ANO7, ANXA1, ANXA2R, ANXA2R-AS1, ANXA3, AOC1, AOX1, AP000350.5, AP000426.1, AP000721.2, AP000769.2, AP000879.2, AP000936.1, AP001025.1, AP001107.3, AP001160.3, AP001178.1, AP001178.3, AP001432.1, AP001439.1,
AP001596.1, AP002383.2, AP003025.1, AP003068.3, AP003419.2, AP004609.1, AP004609.3, AP005137.2, AP005329.3, AP006623.1, AP1M2P1, AP1S1, AP1S2, AP2B1, AP2S1, AP3B1, AP3M2, AP3S1, AP3S2, AP4B1, AP5S1, AP5Z1, APBA2, APBA3, APBB2,
APBB3, APEH, APH1A, APMAP, APOBEC3B, APOL6, APP, APTX, AQP1, AQR, ARAP1, ARF1, ARF4, ARFGAP1, ARFGEF1, ARFRP1, ARG2, ARGLU1, ARHGAP15, ARHGAP25, ARHGAP33, ARHGAP40, ARHGAP45, ARHGAP5, ARHGAP9,
ARHGEF1, ARHGEF10, ARHGEF2, ARHGEF2-AS2, ARHGEF3, ARHGEF39, ARHGEF40, ARHGEF6, ARHGEF7, ARID1A, ARID3A, ARID3B, ARID4B, ARID5B, ARL14EP, ARL15, ARL2, ARL2-SNX15, ARL2BPP10, ARL4A, ARL4C, ARL5A, ARL5B, ARL6, ARL6IP1,
ARL8A, ARMC1, ARMC5, ARMC7, ARMCX4, ARPC1A, ARPC3, ARPC4, ARPC4-TTLL3, ARPC5, ARPP21, ARRDC1-AS1, ARRDC4, ARSK, ART3, ASAP3, ASB1, ASB4, ASB9, ASCC1, ASF1B, ASH1L, ASIC1, ASNS, ASNSD1,
ASPA, ASPH, ASPM, ASPSCR1, ASTILCS, ASXL1, ASXL2, ATAD2, ATF2, ATF3, ATF6B, ATF7IP, ATG101, ATG12, ATG13, ATG16L1, ATG2A, ATG4B, ATG5, ATG9A, ATIC, ATM, ATOH8, ATOX1, ATP13A4,
ATP1A4, ATP2C2, ATP5F1B, ATP5MC2, ATP5ME, ATP5MF, ATP5MF-PTCD1, ATP5MGP3, ATP5PB, ATP5PD, ATP5PF, ATP5PO, ATP6V0A1, ATP6V0E1, ATP6V0E2, ATP6V1D, ATP6V1FP1, ATP6V1G1, ATP6V1G2, ATP6V1G2-DDX39B, ATP6V1H, ATP7A, ATPAF2, ATR, ATRN,
ATRNL1, ATXN3, ATXN7L2, ATXN7L3B, AUNIP, AURKA, AURKAIP1, AURKB, AUTS2, AXDND1, AZI2, AZIN1, B2M, B3GALNT1, B3GNT5, B4GALNT3, B4GALT4, B4GALT5, B4GAT1, B4GAT1-DT, B9D1, BABAM1, BACE1, BAG3, BAG6,
BAHCC1, BAK1, BANP, BAZ2A, BAZ2B, BBC3, BBOX1-AS1, BBS1, BBS12, BBS7, BBS9, BCAN-AS2, BCAR3, BCAS3, BCAS4, BCAT1, BCKDHB, BCL2A1, BCL2L12, BCL9L, BCLAF1, BCO2, BECN1, BEST1, BET1,
BHLHE22, BHLHE40-AS1, BIN3, BIRC3, BIRC5, BISPR, BKGD, BLCAP, BLOC1S5, BLOC1S5-TXNDC5, BMAL1, BMERB1, BMP6, BMS1, BMS1P4, BMS1P4-AGAP5, BNC2, BOC, BOD1, BOLA1, BOLA3-DT, BORA, BPGM, BPHL, BPIFB4,
BPNT1, BPTF, BRCA1, BRD4, BRF2, BRI3, BRINP2, BRINP3, BROX, BRPF3, BRWD3, BSCL2, BSDC1, BSG, BST2, BTBD10, BTBD16, BTBD19, BTBD3, BTBD7, BTF3L4, BTF3P6, BTG1, BTN3A2, BTRC,
BUB3, BUD13, BUD13-DT, BUD23, BUD31, BZW2, C10orf88, C10orf90, C11orf58, C11orf91, C11orf97, C11orf98, C12orf76, C14orf119, C14orf39, C15orf40, C16orf46, C16orf95, C16orf95-DT, C17orf100, C18orf32, C19orf12, C19orf25, C19orf38, C19orf47,
C1D, C1GALT1, C1orf105, C1orf35, C1orf52, C1orf56, C1orf74, C1QTNF1, C1QTNF1-AS1, C1QTNF4, C1QTNF6, C1S, C22orf46P, C2CD2L, C2CD3, C2orf15, C2orf68, C4orf46, C5, C6orf141, C6orf47, C6orf62, C6orf89, C7orf57, C8orf33,
C8orf48, C8orf58, C9orf40, C9orf72, C9orf85, CA11, CA13, CA14, CAB39, CAB39L, CABIN1, CACNA1A, CACNA2D4, CACNB3, CACTIN, CACUL1, CACYBP, CAD, CADM1, CADPS2, CALB1, CALCOCO1, CALCOCO2, CALD1, CALM3,
CALR3, CALU, CAMK2G, CAMKK1, CAMLG, CAMTA1, CAMTA2, CAND1, CANT1, CAP1, CAP1P2, CAPG, CAPN2, CAPN8, CAPNS1P1, CAPRIN2, CAPS, CAPS2, CARD14, CARD18, CARD8, CARMIL1, CARNS1, CARS2, CASC3,
CASP10, CASP2, CASP9, CASS4, CATIP, CATSPERD, CATSPERE, CAV1, CAV2-DT, CBLB, CBR1, CBX3, CBY1, CCAR1, CCAR2, CCDC107, CCDC116, CCDC121, CCDC126, CCDC136, CCDC14, CCDC148, CCDC159, CCDC163, CCDC171,
CCDC181, CCDC184, CCDC191, CCDC25, CCDC43, CCDC47, CCDC59, CCDC7, CCDC83, CCDC9, CCDC90B, CCDC91, CCDC93, CCL11, CCL19, CCM2, CCN3, CCNA2, CCNB1, CCNB1IP1, CCNC, CCNG1, CCNG2, CCNH, CCNI,
CCNJL, CCNK, CCNL2, CCNT1, CCNT2, CCP110, CCPG1, CCR10, CCS, CCT2, CCT3, CCT6A, CCT7, CCT8, CCZ1B, CCZ1P1, CD109, CD163L1, CD22, CD276, CD2AP, CD320, CD34, CD44, CD44-DT,
CD46, CD55, CD59, CD63, CD68, CD96, CDC16, CDC25B, CDC25C, CDC42SE1, CDC50A, CDC5L, CDC6, CDC7, CDC73, CDCA5, CDCA7L, CDCA8, CDHR4, CDIP1, CDIPT, CDIPTOSP, CDK12, CDK13, CDK2AP2,
CDK4, CDK5, CDK5RAP1, CDK5RAP2, CDK6, CDK6-AS1, CDK9, CDKAL1, CDKN1A, CDKN1B, CDKN2A, CDR2, CDR2L, CEACAM1, CEACAM19, CEBPB-AS1, CEBPZ, CELF1, CENATAC, CENPA, CENPC, CENPM, CENPP, CENPQ, CENPU,
CEP104, CEP126, CEP131, CEP170, CEP250, CEP290, CEP295, CEP350, CEP44, CEP57, CEP57L1, CEP63, CEP97, CERCAM, CERT1, CES1, CFAP20, CFAP36, CFAP57, CFAP61, CFAP68, CFAP69, CFAP73, CFAP96, CFDP1,
CFL1, CHAMP1, CHCHD3, CHCT1, CHD2, CHD6, CHFR, CHKB, CHLSN, CHMP3, CHMP7, CHN1, CHN2, CHPF, CHRAC1, CHRM1-AS1, CHRM3, CHRM3-AS2, CHRNA1, CHRNA6, CHST11, CHST7, CHSY1, CHTOP, CHUK,
CIC, CIDECP2, CIITA, CIP2A, CIRBP, CIRBP-AS1, CIRSR, CIT, CKAP5, CLASP1, CLASP2, CLCN2, CLCN7, CLDN12, CLDN15, CLDN24, CLEC16A, CLIP1, CLIP4, CLLU1, CLMN, CLMP, CLN5, CLNS1A, CLOCK,
CLP1, CLPTM1, CLSTN3, CLTC, CLVS1, CMAS, CMC2, CMIP, CMTR2, CNIH1, CNIH3, CNN3, CNOT1, CNOT2, CNPY2, CNST, CNTD1, CNTLN, CNTN2, CNTNAP2, CNTRL, COA1, COA3, COA6, COA7,
COG1, COG3, COG4, COG7, COL11A1, COL11A2, COL12A1, COL13A1, COL16A1, COL19A1, COL1A1, COL22A1, COL4A2, COL9A3, COMMD3, COMMD3-BMI1, COMMD6, COMMD8, COP1, COPA, COPB2, COPG2, COPRS, COPS4, COPS7A,
COPS8, COQ10A, COQ3, COQ4, COQ8A, COQ8B, CORO1C, CORO7, CORO7-PAM16, COX11, COX14, COX16, COX18, COX19, COX5B, COX6A1, COX6C, COX7A2, COX7A2L, COX7B, CPA4, CPA5, CPB1, CPED1, CPS1,
CPSF2, CPSF3, CPT2, CPVL-AS1, CPXM1, CR1, CRADD, CRAT, CREB1, CREB3, CREB3L2, CREB5, CREBBP, CRHR1, CRISPLD1, CRLF3, CRNKL1, CROCCP3, CROT, CRTAM, CRY1, CRYAB, CRYZ, CRYZL1, CSAD,
CSDE1, CSF1, CSF3R, CSKMT, CSMD1, CSNK1D, CSNK1E, CSNK1G3, CSNK2A2, CSNK2B, CSRNP3, CST5, CSTF1, CSTF2T, CSTF3, CSTF3-DT, CSTPP1, CT66, CTDNEP1, CTDSP2, CTDSPL2, CTHRC1, CTIF, CTLA4, CTNNAL1,
CTNNB1, CTNND1, CTPS1, CTR9, CTSA, CTSB, CTSC, CTSK, CTTNBP2, CTTNBP2NL, CTU1, CU104787.1, CUEDC1, CUEDC2, CUL3, CUL4A, CUL4B, CUL5, CUL7, CUL9, CUX1, CWC25, CWC27, CYB561A3, CYB5B,
CYB5D1, CYB5R2, CYB5R3, CYBC1, CYCS, CYFIP1, CYGB, CYP1B1, CYP1B1-AS1, CYP2E1, CYP3A5, CYP4V2, CYP51A1, CYP51A1-AS1, CYREN, CYTH1, CYTH2, CYTH3, CYTIP, DAAM1, DAAM2, DAB2IP, DACT3, DAD1, DAGLB,
DANCR, DARS1, DARS1-AS1, DARS2, DBF4, DBF4B, DBNDD1, DCAF13, DCAF5, DCAF7, DCAF8, DCBLD2, DCDC1, DCK, DCLK1, DCLRE1B, DCLRE1C, DCP1A, DCP1B, DCPH1, DCSTAMP, DCTN3, DCTN4, DCTN5, DCTPP1,
DCUN1D3, DCUN1D4, DCUN1D5, DDB1, DDHD2, DDIAS, DDR1, DDR2, DDX1, DDX10, DDX17, DDX18, DDX23, DDX25, DDX27, DDX28, DDX42, DDX46, DDX50, DDX51, DDX55, DDX56, DDX6, DEF6, DEFB124,
DENND1A, DENND2A, DENND2B, DENND3, DENND3-AS1, DENND6A-DT, DENR, DENRP4, DEPDC4, DEPDC5, DEPTOR, DESI2, DEUP1, DGKA, DGKB, DGKG, DGKZ, DGLUCY, DGUOK, DHCR7, DHDDS, DHDH, DHPS, DHRS12, DHRS4,
DHRS4-AS1, DHRS4L1, DHTKD1, DHX16, DHX33, DHX34, DHX35, DHX36, DHX40, DHX8, DHX9, DIABLO, DIAPH1, DIAPH1-AS1, DIDO1, DIMT1, DIRC3, DISC1, DIXDC1, DKC1, DKK3, DKKL1, DLC1, DLEC1, DLG4,
DLGAP1-AS6, DMAC1, DMAC2, DMAC2L, DMBT1L1, DMPK, DMRT2, DMRTA2, DMRTC2, DMTF1, DMWD, DMXL1, DNAAF5, DNAH11, DNAH14, DNAH2, DNAH6, DNAH8, DNAH9, DNAI1, DNAI2, DNAI7, DNAJA3, DNAJB1, DNAJB13,
DNAJB4, DNAJB5, DNAJB5-DT, DNAJB9, DNAJC1, DNAJC13, DNAJC14, DNAJC16, DNAJC17, DNAJC2, DNAJC27, DNAJC7, DNAL4, DNASE2, DNHD1, DNMT1, DNTTIP2, DOCK2, DOCK4, DOHH, DOK1, DONSON, DORIP1, DPAGT1, DPH1,
DPP9, DPY19L2P2, DPY19L3, DPY19L4, DRC4, DRC8, DRG2, DRICH1, DSCC1, DSP, DSTYK, DTL, DTX1, DTX3L, DUS2, DUSP12, DUSP14, DUSP16, DUSP23, DUSP26, DUSP4, DUSP7, DVL2, DVL3, DYM-AS1,
DYNC1I1, DYNC2H1, DYNLL1, DYNLT4, DYRK3, DZIP3, EAF1, EAF2, EARS2, EBAG9, EBLN3P, EBNA1BP2, EBP, ECH1, ECI2, ECI2-DT, EDARADD, EDDM13, EDEM2, EDEM3, EDN1, EDNRB, EDRF1, EDRF1-DT, EEF1A1,
EEF1A1P23, EEF1D, EEF2, EEF2K, EEIG1, EEIG2, EEPD1, EFCAB11, EFHB, EFHC1, EGFLAM, EHBP1, EHHADH, EHMT1, EIF1, EIF1B, EIF2A, EIF2AK3, EIF2AK3-DT, EIF2B2, EIF2B3, EIF2B5, EIF2S1, EIF3B, EIF3D,
EIF3E, EIF3F, EIF3G, EIF3H, EIF3J, EIF3J-DT, EIF3M, EIF4A1, EIF4E2, EIF4H, EIF5A, EIF5B, EIPR1, ELAPOR1, ELAVL2, ELF1, ELK3, ELK4, ELMOD3, ELOC, ELOF1, ELOVL5, ELP2, ELP3, ELP5,
EMC1-AS1, EMC2, EMC7, EMILIN1, EML2, EML4, EMP1, EMP3, EMSY, EN2, EN2-DT, ENDOG, ENDOV, ENG, ENGASE, ENO3, ENOSF1, ENPP2, ENSA, ENSG00000004866, ENSG00000111850, ENSG00000116957, ENSG00000119812, ENSG00000120709, ENSG00000130703,
ENSG00000139323, ENSG00000144785, ENSG00000145979, ENSG00000149557, ENSG00000151067, ENSG00000151327, ENSG00000154874, ENSG00000158169, ENSG00000158747, ENSG00000159216, ENSG00000163156, ENSG00000170919, ENSG00000174680, ENSG00000175170, ENSG00000176243, ENSG00000176933, ENSG00000181135, ENSG00000182347, ENSG00000182912, ENSG00000184220, ENSG00000187172, ENSG00000187695, ENSG00000187762, ENSG00000188185, ENSG00000196295,
ENSG00000197182, ENSG00000198948, ENSG00000200084, ENSG00000200304, ENSG00000203761, ENSG00000204183, ENSG00000204188, ENSG00000205622, ENSG00000205794, ENSG00000206120, ENSG00000206144, ENSG00000206828, ENSG00000212127, ENSG00000213122, ENSG00000213612, ENSG00000213713, ENSG00000213904, ENSG00000214189, ENSG00000214347, ENSG00000214900, ENSG00000215067, ENSG00000215096, ENSG00000217746, ENSG00000218073, ENSG00000219392,
ENSG00000219807, ENSG00000221711, ENSG00000223452, ENSG00000223508, ENSG00000223635, ENSG00000223653, ENSG00000223768, ENSG00000223867, ENSG00000224032, ENSG00000224086, ENSG00000224155, ENSG00000224157, ENSG00000224321, ENSG00000224344, ENSG00000224365, ENSG00000224458, ENSG00000224467, ENSG00000224535, ENSG00000224579, ENSG00000224647, ENSG00000224758, ENSG00000224786, ENSG00000224887, ENSG00000224897, ENSG00000225026,
ENSG00000225329, ENSG00000225506, ENSG00000225513, ENSG00000225739, ENSG00000225914, ENSG00000225969, ENSG00000226059, ENSG00000226068, ENSG00000226314, ENSG00000226441, ENSG00000226604, ENSG00000226744, ENSG00000226803, ENSG00000226819, ENSG00000226843, ENSG00000226856, ENSG00000226970, ENSG00000227008, ENSG00000227014, ENSG00000227036, ENSG00000227195, ENSG00000227492, ENSG00000227702, ENSG00000227725, ENSG00000227887,
ENSG00000227910, ENSG00000227925, ENSG00000228015, ENSG00000228144, ENSG00000228211, ENSG00000228274, ENSG00000228293, ENSG00000228312, ENSG00000228335, ENSG00000228933, ENSG00000229165, ENSG00000229291, ENSG00000229388, ENSG00000229497, ENSG00000229539, ENSG00000229582, ENSG00000229703, ENSG00000229989, ENSG00000230021, ENSG00000230091, ENSG00000230124, ENSG00000230258, ENSG00000230515, ENSG00000230630, ENSG00000230731,
ENSG00000230739, ENSG00000230832, ENSG00000230833, ENSG00000231079, ENSG00000231154, ENSG00000231170, ENSG00000231245, ENSG00000231294, ENSG00000231344, ENSG00000231542, ENSG00000231564, ENSG00000231711, ENSG00000231799, ENSG00000231840, ENSG00000231856, ENSG00000231909, ENSG00000232098, ENSG00000232241, ENSG00000232378, ENSG00000232445, ENSG00000232480, ENSG00000232727, ENSG00000232983, ENSG00000233008, ENSG00000233020,
ENSG00000233058, ENSG00000233170, ENSG00000233396, ENSG00000233643, ENSG00000233672, ENSG00000233727, ENSG00000233782, ENSG00000233937, ENSG00000234026, ENSG00000234174, ENSG00000234323, ENSG00000234494, ENSG00000234509, ENSG00000234535, ENSG00000234590, ENSG00000234775, ENSG00000234999, ENSG00000235072, ENSG00000235083, ENSG00000235084, ENSG00000235280, ENSG00000235285, ENSG00000235308, ENSG00000235410, ENSG00000235495,
ENSG00000235501, ENSG00000235532, ENSG00000235910, ENSG00000235944, ENSG00000236005, ENSG00000236021, ENSG00000236121, ENSG00000236318, ENSG00000236333, ENSG00000236617, ENSG00000236869, ENSG00000237074, ENSG00000237158, ENSG00000237166, ENSG00000237193, ENSG00000237259, ENSG00000237268, ENSG00000237298, ENSG00000237301, ENSG00000237436, ENSG00000237499, ENSG00000237775, ENSG00000237784, ENSG00000237836, ENSG00000237879,
ENSG00000237945, ENSG00000237980, ENSG00000239332, ENSG00000239719, ENSG00000239801, ENSG00000239944, ENSG00000239969, ENSG00000240163, ENSG00000240579, ENSG00000240790, ENSG00000241134, ENSG00000241228, ENSG00000241656, ENSG00000241695, ENSG00000241990, ENSG00000242147, ENSG00000242151, ENSG00000242687, ENSG00000243193, ENSG00000244286, ENSG00000244300, ENSG00000244422, ENSG00000244510, ENSG00000244513, ENSG00000244541,
ENSG00000244573, ENSG00000244657, ENSG00000244668, ENSG00000244879, ENSG00000245059, ENSG00000245330, ENSG00000245552, ENSG00000245694, ENSG00000245904, ENSG00000245910, ENSG00000245958, ENSG00000246250, ENSG00000246334, ENSG00000246560, ENSG00000247570, ENSG00000248295, ENSG00000248461, ENSG00000248503, ENSG00000248751, ENSG00000248803, ENSG00000248993, ENSG00000248996, ENSG00000249085, ENSG00000249255, ENSG00000249271,
ENSG00000249494, ENSG00000249669, ENSG00000249721, ENSG00000249898, ENSG00000250061, ENSG00000250156, ENSG00000250159, ENSG00000250362, ENSG00000250437, ENSG00000250515, ENSG00000250602, ENSG00000250629, ENSG00000250634, ENSG00000250815, ENSG00000251003, ENSG00000251101, ENSG00000251131, ENSG00000251151, ENSG00000251203, ENSG00000251279, ENSG00000251411, ENSG00000251458, ENSG00000251537, ENSG00000251689, ENSG00000253111,
ENSG00000253133, ENSG00000253227, ENSG00000253266, ENSG00000253330, ENSG00000253455, ENSG00000253549, ENSG00000253552, ENSG00000253553, ENSG00000253555, ENSG00000253577, ENSG00000253582, ENSG00000253669, ENSG00000253695, ENSG00000253779, ENSG00000253819, ENSG00000253821, ENSG00000253865, ENSG00000253887, ENSG00000253908, ENSG00000254037, ENSG00000254103, ENSG00000254262, ENSG00000254275, ENSG00000254418, ENSG00000254424,
ENSG00000254483, ENSG00000254522, ENSG00000254553, ENSG00000254732, ENSG00000254924, ENSG00000254952, ENSG00000255073, ENSG00000255075, ENSG00000255093, ENSG00000255104, ENSG00000255121, ENSG00000255139, ENSG00000255145, ENSG00000255339, ENSG00000255397, ENSG00000255432, ENSG00000255439, ENSG00000255471, ENSG00000255507, ENSG00000255508, ENSG00000255595, ENSG00000255790, ENSG00000255835, ENSG00000255864, ENSG00000255921,
ENSG00000255966, ENSG00000255968, ENSG00000256083, ENSG00000256128, ENSG00000256155, ENSG00000256206, ENSG00000256222, ENSG00000256594, ENSG00000256717, ENSG00000256742, ENSG00000256825, ENSG00000256827, ENSG00000256861, ENSG00000256950, ENSG00000256987, ENSG00000257246, ENSG00000257271, ENSG00000257336, ENSG00000257379, ENSG00000257489, ENSG00000257564, ENSG00000257800, ENSG00000257844, ENSG00000257921, ENSG00000257956,
ENSG00000258017, ENSG00000258082, ENSG00000258104, ENSG00000258128, ENSG00000258210, ENSG00000258633, ENSG00000258658, ENSG00000258677, ENSG00000258704, ENSG00000258790, ENSG00000258999, ENSG00000259060, ENSG00000259066, ENSG00000259080, ENSG00000259171, ENSG00000259208, ENSG00000259380, ENSG00000259474, ENSG00000259522, ENSG00000259558, ENSG00000259826, ENSG00000259827, ENSG00000260057, ENSG00000260101, ENSG00000260156,
ENSG00000260239, ENSG00000260342, ENSG00000260352, ENSG00000260430, ENSG00000260498, ENSG00000260572, ENSG00000260608, ENSG00000260669, ENSG00000260729, ENSG00000260803, ENSG00000260848, ENSG00000261029, ENSG00000261057, ENSG00000261067, ENSG00000261071, ENSG00000261427, ENSG00000261459, ENSG00000261553, ENSG00000261717, ENSG00000261882, ENSG00000261886, ENSG00000262001, ENSG00000262099, ENSG00000262633, ENSG00000262879,
ENSG00000263020, ENSG00000263307, ENSG00000263682, ENSG00000263809, ENSG00000263963, ENSG00000264545, ENSG00000264772, ENSG00000265342, ENSG00000265451, ENSG00000265883, ENSG00000266501, ENSG00000266913, ENSG00000266923, ENSG00000266973, ENSG00000267001, ENSG00000267082, ENSG00000267145, ENSG00000267173, ENSG00000267174, ENSG00000267179, ENSG00000267188, ENSG00000267261, ENSG00000267265, ENSG00000267280, ENSG00000267314,
ENSG00000267383, ENSG00000267519, ENSG00000267552, ENSG00000267581, ENSG00000267740, ENSG00000267764, ENSG00000267827, ENSG00000268049, ENSG00000268163, ENSG00000268173, ENSG00000268230, ENSG00000268266, ENSG00000268580, ENSG00000268729, ENSG00000268758, ENSG00000268858, ENSG00000269026, ENSG00000269145, ENSG00000269303, ENSG00000269388, ENSG00000269419, ENSG00000269473, ENSG00000269514, ENSG00000269533, ENSG00000269546,
ENSG00000269646, ENSG00000269755, ENSG00000269837, ENSG00000269859, ENSG00000269896, ENSG00000269921, ENSG00000270236, ENSG00000270324, ENSG00000270332, ENSG00000270607, ENSG00000270634, ENSG00000270673, ENSG00000270688, ENSG00000270754, ENSG00000270822, ENSG00000270896, ENSG00000270977, ENSG00000271361, ENSG00000271727, ENSG00000271853, ENSG00000271938, ENSG00000272146, ENSG00000272162, ENSG00000272192, ENSG00000272205,
ENSG00000272259, ENSG00000272277, ENSG00000272383, ENSG00000272502, ENSG00000272523, ENSG00000272556, ENSG00000272662, ENSG00000272721, ENSG00000272869, ENSG00000272917, ENSG00000272981, ENSG00000273004, ENSG00000273015, ENSG00000273049, ENSG00000273062, ENSG00000273167, ENSG00000273184, ENSG00000273217, ENSG00000273259, ENSG00000273297, ENSG00000273299, ENSG00000273537, ENSG00000273654, ENSG00000273908, ENSG00000273961,
ENSG00000273998, ENSG00000274064, ENSG00000274173, ENSG00000274259, ENSG00000274293, ENSG00000274414, ENSG00000274430, ENSG00000274605, ENSG00000274760, ENSG00000274775, ENSG00000275201, ENSG00000275294, ENSG00000275359, ENSG00000275406, ENSG00000275550, ENSG00000275948, ENSG00000276015, ENSG00000276107, ENSG00000276494, ENSG00000276718, ENSG00000276784, ENSG00000276991, ENSG00000277119, ENSG00000277427, ENSG00000277444,
ENSG00000277465, ENSG00000277466, ENSG00000277553, ENSG00000277583, ENSG00000277766, ENSG00000277830, ENSG00000277831, ENSG00000277922, ENSG00000277948, ENSG00000277967, ENSG00000278013, ENSG00000278334, ENSG00000278863, ENSG00000278896, ENSG00000279048, ENSG00000279068, ENSG00000279117, ENSG00000279122, ENSG00000279161, ENSG00000279164, ENSG00000279176, ENSG00000279306, ENSG00000279311, ENSG00000279362, ENSG00000279363,
ENSG00000279394, ENSG00000279404, ENSG00000279434, ENSG00000279539, ENSG00000279584, ENSG00000279619, ENSG00000279650, ENSG00000279670, ENSG00000279691, ENSG00000279742, ENSG00000279747, ENSG00000279771, ENSG00000279809, ENSG00000279821, ENSG00000279837, ENSG00000279838, ENSG00000279865, ENSG00000279879, ENSG00000279881, ENSG00000279884, ENSG00000279917, ENSG00000280040, ENSG00000280046, ENSG00000280092, ENSG00000280131,
ENSG00000280138, ENSG00000280147, ENSG00000280149, ENSG00000280156, ENSG00000280240, ENSG00000280245, ENSG00000280335, ENSG00000280407, ENSG00000280537, ENSG00000280671, ENSG00000280958, ENSG00000280968, ENSG00000280987, ENSG00000281008, ENSG00000281010, ENSG00000281311, ENSG00000281937, ENSG00000282870, ENSG00000282988, ENSG00000282995, ENSG00000283108, ENSG00000283138, ENSG00000283208, ENSG00000283366, ENSG00000283402,
ENTPD1-AS1, ENTPD3-AS1, ENTPD6, ENTREP3, ENY2, EP300, EPB41L1, EPB41L5, EPC1, EPCAM, EPCIP-AS1, EPGN, EPHA3, EPHA4, EPHA5, EPHA5-AS1, EPHA7, EPHX4, EPM2AIP1, EPRS1, EPS8, EPS8L1, ERAP2, ERBB3, ERBIN,
ERC1, ERCC1, ERCC6L2, ERCC6L2-AS1, ERG, ERGIC2, ERI2, ERICH6, ERICH6-AS1, ERLIN1, ERLIN2, ERLN, ERMN, ERVFRD-1, ERVK3-1, ESCO2, ESD, ESF1, ESR2, ESS2, ETFA, ETFDH, ETFRF1, ETHE1, ETNK1,
ETNK1-DT, ETS2, ETV1, ETV4, ETV5, EVA1C, EWSR1, EXO1, EXOC1, EXOC4, EXOSC10, EXOSC3, EXOSC6, EXOSC9, EYA1, EYA3, EZH1, F11R, F2RL2, FAAH, FAAP100, FABP5P3, FADS1, FADS2, FAM111A,
FAM117A, FAM117B, FAM120AOS, FAM131B, FAM133B, FAM135A, FAM135B, FAM13A, FAM151AP1, FAM151B-DT, FAM156A, FAM161A, FAM168A, FAM185A, FAM20C, FAM219A, FAM220A, FAM222B, FAM227A, FAM228B, FAM3A, FAM47E, FAM76B, FAM78B, FAM8A1,
FANCA, FARP1, FARP2, FARS2, FASTKD4, FBXL12, FBXL15, FBXL18, FBXL5, FBXL6, FBXO17, FBXO28, FBXO3, FBXO32, FBXO34, FBXO34-AS1, FBXO4, FBXW7, FCGRT, FCHSD2, FCMR, FDFT1, FDPSP9, FDXACB1, FEM1A,
FEM1B, FEM1C, FER, FERMT2, FES, FEZF2, FGD4, FGF1, FGF14-AS2, FGF14-IT1, FGF22, FGFR1OP2, FH, FHAD1-AS1, FHIP2B, FHIT, FHOD3, FIBP, FIRRE, FIRRM, FKBP10, FKBP2, FKBP4, FKBPL, FLI1,
FLII, FLJ30679, FLJ46284, FLOT1, FLRT3, FLYWCH2, FMC1, FMC1-LUC7L2, FMNL3, FMO4, FNDC3A, FNIP1, FNTA, FOCAD-AS1, FOSB, FOSL2, FOXD1, FOXL2, FOXL2NB, FOXN2, FOXN3, FOXP2, FPGS, FREM2, FRG1CP,
FRG1FP, FRG1HP, FRG1JP, FRMD3, FRMD3-AS1, FSAF1, FSD1, FSD1L, FTH1, FTX, FUBP1, FUT4, FUT8, FXN, FXYD1, FXYD5, FYN, FYRD1, FZD1, FZD2, G3BP1, G3BP2, G6PC3, GAB2, GABBR2,
GABPA, GABPB1, GABPB2, GAL3ST4, GALM, GALNT11, GALNT12, GALNT2, GALT, GANC, GAPDH, GARS1, GART, GAS1RR, GAS2, GAS2L3, GAS7, GATA2, GATAD1, GATAD2A, GATAD2B, GBA1, GBA2, GCAWKR, GCC2,
GCDH, GCLC, GCNT2, GDF15, GDF9, GDI2, GEM, GEMIN7, GEMIN8, GET1, GET3, GET4, GFAP, GFI1B, GGCT, GGPS1, GGT7, GHET1, GHITM, GID4, GIMAP5, GIN1, GINS3, GINS4, GIPC2,
GK5, GLB1L2, GLCCI1, GLI1, GLI4, GLIPR1L2, GLIS1, GLMP, GLRX, GLUD1, GLUD1P3, GLUD2, GLUL, GLYCTK, GM2A, GMDS, GMDS-DT, GMEB1, GMPS, GNA12, GNA13, GNA15-DT, GNAI2, GNE, GNG11,
GNG2, GNG3, GNG4, GNL3L, GNPAT, GNS, GOLGA2P5, GOLGA8B, GOLIM4, GOLM1, GOLM2, GOLT1B, GOPC, GORAB, GORAB-AS1, GORASP2, GOSR1, GOSR2, GOT1, GPA33, GPAA1, GPANK1, GPBP1, GPBP1L1, GPC2,
GPER1, GPHN, GPKOW, GPM6B, GPN1, GPNMB, GPR108, GPR146, GPR160, GPR176, GPR176-DT, GPR180, GPR19, GPR199P, GPR20, GPR37, GPR85, GPRASP3, GPRC5A, GPRC5B, GPS2, GPX8, GRAMD1A, GRAMD2B, GRAMD4,
GRB10, GRB2, GRIA4, GRID2, GRIK1-AS3, GRIN3A, GRK4, GRM8, GRN, GRPEL1, GRPR, GRWD1, GSAP, GSDMC, GSDMD, GSDME, GSE1-AS1, GSK3A, GSK3B, GSK3B-DT, GSN, GSPT2, GSR, GSTK1, GSX1,
GSX2, GTF2A1, GTF2A1-AS1, GTF2B, GTF2E2, GTF2F1, GTF2F2P2, GTF2H1, GTF2H4, GTF2I, GTF2IP12, GTF2IRD1, GTF2IRD1P1, GTF3C1, GTPBP2, GTSE1, GTSE1-DT, GUCY1B2, GUK1, GULP1, GVQW3, H1-3, H1-9P, H2AC11, H2AC12,
H2AC13, H2AC14, H2AC15, H2AC16, H2AC17, H2AC21, H2AC25, H2AC4, H2AC7, H2AC8, H2AZ2, H2AZ2-DT, H2BC11, H2BC12, H2BC14, H2BC15, H2BC16P, H2BC17, H2BC26, H2BC27P, H2BC6, H2BC7, H2BC8, H2BC9, H3-3B,
H3C10, H3C11, H3C12, H3C6, H3C7, H4C11, H4C16, H4C2, H4C3, H4C5, H4C8, HABP4, HACL2, HARS1, HARS2, HAS2-AS1, HASPIN, HAUS3, HBP1, HCFC1, HCFC1R1, HCFC2, HCG15, HCG20, HCG27,
HCN3, HCRTR1, HDAC1, HDAC10, HDAC5, HDAC9, HDGF, HDGFL2, HEATR1, HEATR5B, HECW1, HECW2-AS1, HEIH, HELB, HELLS, HELQ, HEMK1, HEMK2, HEXA, HEXA-AS1, HEXB, HEXD, HFE, HIBADH, HIF1A,
HILPDA, HILPDA-AS1, HINFP, HINT2, HIST1H3B, HIST1H3C, HLA-C, HLA-DMA, HLA-DOA, HLA-DPB2, HLA-DRA, HLA-E, HLTF, HLX, HM13, HM13-IT1, HMBOX1, HMCN1, HMGA1, HMGB1, HMGB1P19, HMGN3, HMGN4, HMOX2, HNMT,
HNRNPC, HNRNPD, HNRNPF, HNRNPR, HNRNPU, HNRNPUL1, HNRNPUL2, HNRNPUL2-BSCL2, HOMER2, HOXA1, HOXA10, HOXA10-HOXA9, HOXA11-AS, HOXA5, HOXA9, HOXB8, HOXC10, HOXC13, HOXD4, HP1BP3, HPD, HPDL, HPS4, HPS5, HRAT17
